Syt7
Mus musculus, miEAA, miRTarBase mature

microRNAs (3):
- mmu-miR-299a-3p
- mmu-miR-411-5p
- mmu-miR-770-3p
